Organism: Homo sapiens
Source: Harmonizome dataset COSMIC Cell Line Gene Mutation Profiles
Set type: cell line
Association: gene-cell line associations by mutation of gene in cell line
Measurement: gene mutation by data aggregation

Genes (556):
ABCA10, ABCA2, ABCA7, ABCB1, ABCB5, ABCC6, ABHD13, ABHD15, ABLIM2, ACAA1, ACACB, ACSL6, ACTL6B, ADAD2, ADAM33, ADAMTS12, ADAMTS13, AFG1L, AHNAK2, AKAP9, AKR7A3, ALG10B, ALPK2, AMBRA1, AMY1A,
AMZ1, ANKRD18A, ANKRD27, ANO2, ANO7, AP4E1, AP5Z1, APOD, AQR, ARAP2, ARHGAP25, ARHGAP39, ARHGEF1, ARHGEF37, ARID1B, ARL13B, ART4, ASB12, ASIC2, ASPN, ATM, ATP12A, ATP13A1, ATP2C2, ATP5MGL,
ATXN7L2, AXIN1, AZU1, BAHCC1, BBX, BCAR3, BCL2L14, BCL9, BCLAF1, BEST3, BIRC6, BPHL, BPIFB6, BPTF, BRCA1, BTRC, C1QTNF3, C1RL, CAB39L, CALD1, CAPN8, CCDC157, CCDC160, CCDC74A, CCDC88C,
CCM2, CCNG2, CCSER2, CCT4, CD244, CD34, CDC25B, CDH11, CDKN2A, CDRT15L2, CELSR2, CEP126, CEP350, CEP68, CEP70, CFAP46, CFAP70, CFHR5, CHAF1A, CHEK2, CHI3L1, CHRNA3, CHRNB2, CHST6, CIB3,
CKAP5, CLCNKA, CLEC11A, CMTR1, CNOT1, CNTN5, COL10A1, COLGALT2, COQ8B, CREBZF, CRYZ, CSMD2, CT45A1, CTAGE9, CTC1, CYP4V2, DARS1, DCBLD1, DCHS1, DDN, DDX56, DEDD, DGKA, DGKB, DGKG,
DGKZ, DHDDS, DHDH, DHX8, DIP2A, DMXL1, DMXL2, DNAAF11, DNAH17, DNAH9, DNAJC14, DOCK8, DPP9, DST, DTNA, DUS2, DYNLT2, DYNLT2B, EBF2, EFCAB5, EFR3A, EGLN2, EIF3K, ELAVL3, EPB41L2,
EPPK1, EPS15, ERAL1, ETV4, ETV5, EXOC8, EXOG, FAM177A1, FAM193B, FAM90A1, FANCI, FAT3, FBXO39, FCRL3, FGFRL1, FHOD3, FIG4, FILIP1, FKBP9, FNBP4, FREM2, FRG2C, FRMPD2, FRS2, FSTL4,
FZD2, GABRP, GADL1, GAL3ST2, GALNT8, GAPDHS, GDE1, GGA2, GGTLC2, GHRHR, GJB3, GJC1, GKN1, GLDC, GNAS, GNB1, GNPAT, GOLGA8EP, GOLGA8IP, GPD2, GPN1, GPR149, GPR179, GPRASP2, GRAMD1C,
GRHL3, GRIN2C, GRIN3B, GSDMD, GTF2IRD1, GTF3C2, H4C4, HABP4, HAPLN1, HCFC1, HCFC2, HHIPL2, HIPK2, HK2, HLA-C, HLA-DRB1, HMCN1, HNRNPCL1, HOXC10, HPS6, HSD17B6, HSPB1, HTT, HVCN1, HYDIN,
ICA1, IFT46, IGDCC4, IGSF22, IKZF3, IL1RAP, IL5RA, ILDR2, INA, IPO5, ITGA2, ITGA6, ITGB3, ITIH1, ITSN1, JMJD7, JMJD7-PLA2G4B, JUP, KAZALD1, KCNK6, KDM6A, KIF11, KIF1A, KIR2DL1, KIR3DL1,
KLHDC7A, KLHL1, KLHL8, KMT2C, KMT2D, KRT12, KRT6A, KRTAP16-1, KRTAP3-2, LAD1, LAMA5, LARS1, LGALS8, LIMS2, LRCH1, LRIT1, LRP2, LRRC24, LRRC38, LRRIQ3, LTK, LZTS1, MAGEE2, MANEA, MAP2K7,
MAP3K12, MAP3K4, MARCHF1, MASP2, MAST4, MATK, MBL2, MCF2L, MDFI, MED11, MED16, MEGF10, MEGF8, METTL13, METTL4, MFRP, MGST1, MICALL1, MICALL2, MINDY4, MKI67, MLXIP, MNMIP1, MOGS, MTIF2,
MTMR8, MTNR1B, MTX1, MUC16, MUC17, MUC19, MUC2, MUC4, MUC5AC, MUC5B, MYBPC2, MYH1, MYH10, MYH11, MYH14, MYH3, MYO10, MYO16, MYO18A, MYO3B, MYO5A, MYO7B, MYOZ3, MYT1L, NAALAD2,
NALF2, NAV3, NBEA, NBPF10, NBPF14, NBPF3, NCKAP5, NCOA1, NCSTN, NEB, NFATC1, NINL, NLRP12, NMD3, NPAS3, NPEPL1, NPTX2, NRXN3, NSUN2, NUP210, OBSCN, OGT, OR10J3, OR2T34, OR4K2,
OR4M2, OR51E2, OSBPL5, OTOP3, OVCH1, P2RY11, P2RY6, PAIP1, PAK6, PAPLN, PARP14, PARP8, PAX5, PCDHA2, PCDHAC2, PCDHGA1, PCNX2, PDE4B, PDHA1, PDLIM4, PDYN, PDZD2, PEG3, PER1, PGBD3,
PGBD5, PGC, PHF2, PIEZO1, PIEZO2, PIK3CA, PIK3CD, PIP5K1C, PITPNC1, PKD1L1, PKD2L1, PKHD1L1, PLA2G2D, PLAU, PLCB2, PLCB4, PLEC, PLEKHG4B, PLPPR4, PNMA8A, POLD1, POLE3, POLR2A, PPAN-P2RY11, PPARGC1B,
PPIF, PRAMEF1, PRAMEF11, PRAMEF7, PRKD2, PRKDC, PRLR, PROM1, PROM2, PRPF31, PRRC2B, PRX, PTGER2, PTPRB, RANBP2, RARS1, RASAL2, RBBP6, RBP1, RETSAT, RFX5, RGN, RIPK4, RNF207, RNF212,
ROBO3, ROCK1, RPL10A, RREB1, RSPH10B, RSRC2, RTKN, RYR2, RYR3, SANBR, SATB1, SDR42E1, SECISBP2, SEMA6D, SERPINA4, SERPINH1, SH3KBP1, SH3PXD2A, SH3TC1, SIGLEC8, SIKE1, SKOR1, SLC12A7, SLC22A16, SLC24A1,
SLC24A2, SLC27A4, SLC29A4, SLC34A3, SLC38A1, SLC39A3, SLC45A1, SLC52A1, SLC5A11, SLC6A5, SLC7A7, SLK, SMAD1, SMAD9, SMARCD1, SMG6, SOHLH2, SORL1, SP7, SPAG17, SPATA31D1, SPATA31D4, SPINK4, SPTBN5, SRGAP1,
ST6GAL1, ST6GALNAC6, STAB2, STX3, SVIL, SYNE2, SZT2, TAB3, TAF1C, TAF4B, TAX1BP1, TBX3, TCF7, TDRD1, TENM1, TERT, TFRC, THOP1, THSD1, TICAM1, TMCC1, TMEM202, TMEM63B, TMEM97, TMPRSS7,
TOP3B, TP53, TP53TG1, TRIM16, TRIM3, TRIM33, TRIM36, TRIT1, TRPS1, TRPV2, TTC21B, TTC7B, TTF1, TTN, TUBA1C, TUBB8, TXLNB, UBAP2, UBR3, UBXN10, UGGT1, UHRF2, UNC13C, UROC1, USP13,
USP34, UTP20, VENTX, VPS41, VPS8, VWA2, VWA5A, VWDE, VWF, WDFY3, WNK4, WNT4, XKRX, YIPF1, YKT6, YTHDC2, ZBP1, ZBTB8A, ZC3H7A, ZFP1, ZIM2, ZNF138, ZNF142, ZNF252P, ZNF268,
ZNF30, ZNF496, ZNF646, ZNF91, ZP1, ZSCAN5DP

Gene list: OSC-20
cell line derived from -666 (Catalogue of Somatic Mutations In Cancer)
